Transcription factor: NFIB (nuclear factor I B)
Species: Homo sapiens
Database: ChEA3 tissue library, pancreas
Content: genes co-expressed with the factor in samples of this tissue

Co-expressed genes (300):
NFIA, CFH, CTDSPL, ACSS1, SLFN5, FBLN5, MAP3K5, NBPF10, C1R, AQP1, MS4A7, HNMT, ANKHD1-EIF4EBP3, CARD6, MS4A14, RNF24, CASP4, ADAP2, C1RL, ZNF704, VSIG4, MAOB, C1QTNF1, CMAHP, PLEKHO2,
NDRG2, C1S, CHI3L1, TRIM38, AHR, NIBAN1, IL4R, LRRCC1, FCGR2C, STAB1, PARP4, ZCCHC24, TLR3, SYNPO, ZC3H13, CAMK1D, ABHD4, PPM1M, BGN, C4A, HK3, TAOK3, RBMS3, PRKCD, C3,
GJA5, SLAMF8, MGP, C22orf46P, FMNL3, HECTD3, CSF1R, ITGAM, TC2N, FES, IFI16, LGALS9, BACE2, NBPF14, SYK, CCDC80, NOTCH2NLA, POF1B, PITPNM3, BLNK, ENTPD1, SLFN11, ASS1, TTC23, PIWIL4,
FKBP15, SYTL4, HLA-DMA, GNL3L, CTSS, ARHGAP26, IL15RA, SH2D4A, TLR1, PTPN18, MT-CO1, SP100, ATRX, ITPKB, ANXA4, MYD88, RHOJ, SFXN3, USP4, LIMK2, RNASEL, CD84, SIGLEC1, RSF1, CD34,
KIAA1755, FOLR2, GBP3, ANXA9, SVIL, MLC1, ABCC3, TNFSF10, ADORA1, PIP5K1B, INO80, PMEPA1, OSBPL5, PTPRB, HLA-DPA1, NCOA7, RP11-191A15.1, C1QC, ROCK2, MAP3K3, INSR, RAMP3, AKAP13, RETSAT, WIPF2,
BTN3A3, SLMAP, PKP4, PDLIM3, KCNK5, NFIC, PACS1, ARHGEF38, STAT5A, PTPRE, TTC7A, RAPGEF5, PLSCR4, SP110, RP11-544M22.3, CYTH4, GMIP, IKBKB, RFC1, CIITA, TNRC18, MOB3C, SEL1L3, NOD1, EXOC3L2,
H6PD, MTUS1, CD4, LYVE1, BTN3A2, ITIH4, CHP1, SEMA4A, KCNQ1, STEAP4, TRIM34, ATP8B1, C1QA, UBE2CP3, NNMT, NOSTRIN, PKHD1, OR10J6P, EHBP1L1, SRCAP, IQGAP2, MT-CYB, KCNE3, TNXB, PHETA2,
ALAD, CLDN2, WWP2, GCKR, CLMN, FERMT3, SLC24A3, TBXAS1, R3HDM2, RBM41, CTD-2207O23.3, RGS1, LTBP4, CALHM2, EEF2K, HLA-DRB4, FOXO4, FOXO3, RPS6KA1, IVD, PIP5K1C, SIPA1, DENND2D, HSPA7, CYBB,
FLT3, CLEC5A, MLKL, CATSPERB, HLA-DMB, CTDSP1, HLA-DRA, ARAP3, LAIR1, STK38, CD27, KANK2, C2, GFAP, TNRC6C, FILIP1, CD74, MRC2, SP1, MEGF6, RGS3, UPF2, MAVS, KATNBL1P5, RNF144B,
KIF1C, ATP13A4, C4B, ARPIN, TRPV6, IRF2, STAT6, RIN3, SLC28A3, MUC6, ITPRIPL2, NCOR1, ARAP2, C1QB, SLC8B1, VWF, MOCOS, MINDY2, REST, LPP, IL17RA, BTN3A1, MGLL, UST, IKBKE,
MTND4LP9, OXR1, FBP1, ARSD, ZNFX1, LTBP3, UBA7, TRIP11, FGD5, RP11-96C23.11, TRANK1, EEA1, CUX1, APOL3, SEPTIN4, MYO1F, TMBIM1, ZBTB7A, MKNK1, RPS6KA2, BOD1L1, DOCK5, KANSL3, CALCOCO1, PPARD,
MYZAP, TAF15, SACK1H, CDH5, GAS2L1, PLEKHG4, RPL32P1, GBP2, CEP135, RP11-274E6.1, EHD2, FCHO2, TRAF1, DIAPH1, NUMB, NR5A2, RP11-848G14.5, HLA-DRB1, PPFIBP1, SPARCL1, PRR5L, STK39, RUNX3, CA12, SLC15A1
